PD226546
Homo sapiens, Probes & Drugs

Targets (7):
- DDIT3 (DNA damage inducible transcript 3): biochemical pActivity 5.0
- DNAB: biochemical pActivity 5.53
- HSF1 (heat shock transcription factor 1): cellular pActivity 5.07
- KMT2A (lysine methyltransferase 2A): biochemical pActivity 4.4
- MAPT (microtubule associated protein tau): biochemical pActivity 4.5
- MEN1 (menin 1): biochemical pActivity 4.4
- RAD51 (RAD51 recombinase): biochemical pActivity 5.43
